Set: actin filament reorganization
Species: Danio rerio
Database: FishEnrichr library Phenotype GeneRIF
Set type: genes linked to the term through PubMed papers that mention both

Genes (10):
rhoab mapk1 mmp14b nsmaf ptk7b 192346 mid1ip1l mapk3 myo1ea mmp14a
